Organism: Homo sapiens
Source: Harmonizome dataset GO Cellular Component Annotations 2015
Set type: cellular component

Genes (44):
AP1S3 AP2A1 AP3D1 AP4E1 ARCN1 ARL6 CHMP1B CHMP2A CHMP4A CHMP4B CLTA CLTB CLTC CLTCL1 COPA COPB1 COPB2 COPE COPG1 COPG2 COPZ1 COPZ2 DAB2 DIPK2A DNM1
EPN2 IGF2R NCALD NECAP1 NECAP2 PANK1 PICALM SCYL1 SEC23A SEC23B SEC24A SEC24B SEC24C SEC24D SEC31A SEC31B SYNJ1 TMED3 VMA21

Gene list: membrane coat
Any of several different proteinaceous coats that can associate with membranes. Membrane coats include those formed by clathrin plus an adaptor complex, the COPI and COPII complexes, and possibly others. They are found associated with membranes on many vesicles as well as other membrane features such as pits and perhaps tubules. (Gene Ontology, GO_0030117)
Link: http://amigo.geneontology.org/amigo/term/GO:0030117
